Gene list: BECKER
Species: Homo sapiens
Database: Harmonizome dataset COSMIC Cell Line Gene Mutation Profiles
Set type: cell line
Association: gene-cell line associations by mutation of gene in cell line
Measurement: gene mutation by data aggregation

Genes (464):
BACH2 TRANK1 ZC3H11A MICAL1 BRD8 ABCC6 ZNF624 GAS2L2 ARSH ALAS2 HYDIN KPRP SHF ADCY10 SLC10A3 ADGRB3 IFT122 SP140 SGSM3 GPATCH8 GPRC5B RFX4 BRD7 NAT8 CAND2
MAOB DQX1 FMN2 DNASE1L2 CEL TG RALGAPA2 ADGRG5 KRT2 CSMD2 NUP188 OR2T10 NEK9 KLB INO80 DPY19L3 AASS SLC7A10 PARP4 VWA5B2 KCNK4 FLRT1 MET CRABP2 KLHL32
SECISBP2L SPTA1 BPTF UNC5D FAAH2 ABCC8 OR6C70 HNRNPCL1 MYH2 CEP97 PEX3 TRAT1 TUBA1C RSKR IMPACT CD53 PLXNA1 HM13 STK4 CEP83 EPB41L4A SEPSECS VTCN1 KCNG4 SORT1
STIM2 BTRC SEC62 ABCA13 TBX18 PCDHB8 MUC5AC CNTNAP4 KIFC2 USP34 TRIOBP PCDH10 VPS13C KIR2DL3 TMPPE SLC5A6 EFL1 POU5F2 GBP6 RFX7 SPTAN1 SEC24C CLSTN3 SIGLEC11 MSH5
PRKCQ MCTP2 PLPPR4 CCDC14 TRIM29 GCN1 RYR2 GOLGA6C PIP5K1C DNAJC16 ATXN2L MUC2 TADA2A NIPBL EIF2AK3 MAP3K11 WDR3 CNTNAP3 PSG9 GDF3 PTPRU ZNF687 LILRA2 DUSP22 OR9G1
HECW2 OR2AK2 MUC4 CRADD ZNF560 MDC1 ACTR3 ATXN2 MAN2B2 CSPP1 FAM171B ITGB3 SSX3 BRWD3 DMXL2 SBK1 SLC1A3 AHNAK FXR2 DNAH17 ZNF479 MYO5A MYH1 MYEF2 BCORL1
CD19 OR2L3 WDR24 DNAJB2 KIF21B CAMK2A ZNF138 PKHD1L1 TAOK2 DIDO1 E2F7 COL1A1 ESF1 DNAH8 MYCBPAP STXBP2 TRIM66 DUOX2 ZNF280A TPMT LDLRAP1 OTOP3 EBPL DMWD CDCA2
MED25 ZFC3H1 CEND1 BRPF1 GEMIN5 ULBP3 OBSCN ATAD5 PSMC1 RYR1 BBS5 POLQ MAPKAP1 PLCB2 B3GALT6 METTL9 CSMD3 MUC20 PCDHGA6 MSN PSIP1 PSG6 NYNRIN MUC17 GBE1
DOHH SAXO6 OAS3 CDH10 RLF FIBP ST3GAL4 ZDHHC18 PDE4DIP TSPAN19 GRXCR2 FTMT SASH1 FRAS1 KCNV2 TM6SF1 LRRIQ1 UBA1 RNF20 TMCO4 VNN2 PRR23B NACA ACTN4 SPAM1
KIAA1671 MMRN2 NBPF7P ZNF234 CD14 COL12A1 ACRBP MYO1D GRPR GFI1B GRIP2 OR13C9 KRT76 COL4A6 DOCK5 PCNT HLA-DRB1 OGFOD1 RARG ANO8 GNG13 MLIP LRRC37B CASP7 DSCAM
TULP2 KAT14 MYH8 ZMYND11 GNL2 GPR83 PER2 SHPRH SLC5A11 COL4A4 CATSPERG H1-8 GRM8 HDAC6 RMDN2 OR4E2 PDE11A HIVEP3 ZNF705G CLEC18A PKHD1 NPSR1 BMP1 OXSR1 CEP131
TAFA2 ZDHHC21 PTPRK PID1 CNTN6 RAN ZNF100 ABCA6 CEMP1 UTP11 SHC2 SACS SH3GL3 ZNF229 QTMAN SART3 SVIL COL21A1 PTPRT H3C11 KRT74 SLCO5A1 GFRA2 MMP17 ARSD
AHNAK2 MMRN1 MAGEB5 ASXL3 NRAP SRCAP CDC27 PGBD5 GLI3 CGNL1 NFAT5 XYLT2 ULK3 ASGR2 MIOS ZBTB46 FUT1 SLC1A1 UHRF1 NBEAL1 TULP4 CHPF NXPE1 PZP CAD
ZBTB3 OR4C15 ZIC3 MPRIP ZNF669 MYO10 SLCO4A1 C1GALT1 NLK RADIL CUL4A H2AC25 RELA AMOTL1 ZNF48 KPNA7 TP53 KCNQ5 ABHD17A LMX1A MAP3K6 MUC5B TNR CAPN9 PDE10A
BCAS1 ENPP6 ITGAL ZMYND8 ARHGAP20 ROS1 MPDZ VPS13B SEL1L2 USH2A BRSK1 SPCS3 SAP30 TTN MED12L NF1 TNNT3 SFXN3 INTS3 LCP2 SPIDR ZNF646 SNAPC4 SERPINB2 GTSF1
KDR RSPO3 PDE1A LATS1 ACSL3 PAPPA NCAPG HCN1 RGPD4 TRIM47 MYH7B NEB SEMA4F VWF PKD2L2 HHIPL1 ROBO2 HMCN1 DLC1 HOXA3 ZBP1 ANKH STAB1 TUBA1A PAOX
MYH7 ZNF329 USP11 FBXL14 TRPV6 TMC2 F10 FRG2C MAP1A UMODL1 STK38 A2ML1 ALS2 CACNA1C CLEC16A LIMD1 ITPRID1 ZC3H7A PRPF19 ERICH6B PCOLCE2 FBXO47 EBF1 MAMDC2 FMN1
PLEKHA7 CYP4Z1 IFFO2 AMPD1 ANKRD44 IQGAP1 ARFGEF2 CDKL5 TLL2 ZNF599 RET ABCC12 NAV3 RANBP2 PTPRB MYH6 GANC NYAP2 SPZ1 DNM1L MON1A DDX56 COL6A3 KIR2DL1 MTUS2
PKD1L3 CACNA1D EVPL SVEP1 ACSL6 FAM53C PLA2G12A CLCN2 MMP15 SLC25A25 PTCH2 ADGRA3 SZT2 RUNX2
